Set: KAT2A
Species: Homo sapiens
Database: Harmonizome dataset Hub Proteins Protein-Protein Interactions
Description: K(lysine) acetyltransferase 2A. KAT2A, or GCN5, is a histone acetyltransferase (HAT) that functions primarily as a transcriptional activator. It also functions as a repressor of NF-kappa-B (see MIM 164011) by promoting ubiquitination of the NF-kappa-B subunit RELA (MIM 164014) in a HAT-independent manner (Mao et al., 2009 [PubMed 19339690]).[supplied by OMIM, Sep 2009] (NCBI Entrez Gene Database, 2648)
Link: http://www.ncbi.nlm.nih.gov/gene/2648
Set type: hub protein
Association: protein-hub protein associations from aggregated protein-protein interaction data
Measurement: association by data aggregation

Genes (91):
PRB1 MED8 TAF12 CHD1 UGP2 PFKM MCM2 SLC5A5 HSF1 RPL28 CD40LG TBCE BTK TADA2A ABCC8 SEC24B TADA3 PEBP1 INHCAP SPSB1 TAF10 RO60 PFKFB3 KAT2A TAF2
CD1A MED1 RPS17P2 ATP1A3 TAF7 YAP1 RPL3 ACSL5 MED4 RPS2 RPS20 RPL32 PGK1 RPL18A RPL38 CTDSP1 STIP1 TAF9 PPP1R7 ADH1C SWI5 RUVBL2 CDC14A NCBP2 RPL30
TAF5 TADA1 RPS15 NEDD4L SGF29 RPL10 SUPT20H MED7 RPS13 SUPT3H NET1 MED31 EAF1 MED6 IL2RG RPS3 TRAF3IP2 GRWD1 SLC6A1 ENO2 SOD2 SAP30 TRRAP USP7 ATP6V1B1
MED14 TAOK2 SMARCB1 ADH1A BTAF1 SMARCC1 TAF6 ENG PITX2 TRPC3 NOP56 RPLP0 ADH1B TRPC5 SLC1A2 SLC25A33
